Transcription factor: STAT5A (signal transducer and activator of transcription 5A)
Species: Homo sapiens
Database: ChEA3 tissue library, pancreas
Content: genes co-expressed with the factor in samples of this tissue

Co-expressed genes (300):
PLEKHO2, ITGAM, CYTH1, FGD2, GMIP, CYTH4, MYO1F, HSPA12B, ARHGAP9, JAK3, SPI1, DOK3, APOL3, AKNA, CD34, PSTPIP1, IRF5, PTPRC, LSP1, KCNAB2, MAP3K3, CSF2RB, PTPN6, PARVG, NCKAP1L,
MYO1G, PTPN7, SYK, MOB3A, FES, HLA-DPA1, PRAM1, WAS, LILRB3, SH2D3C, PIK3R6, RASAL3, IRF1, ARHGAP45, FGD3, NCF4, IFI16, ABI3, IL16, ITGAL, FMNL1, RFTN1, KANK3, CD53, KLF2,
INPP5D, SLA, HLA-DPB1, FGR, TAOK3, IKZF3, PTPN18, POU2F2, LRRC25, EXOC3L2, ITSN2, MYO9B, NFATC1, SHE, NOD1, RIN3, PIK3R5, LILRB1, MAP4K1, SP100, RAMP3, IL2RB, DTX1, TRBC1, RASGRP2,
SIGLEC9, FERMT3, AC005086.3, FGD5, HK3, AC009950.1, HLA-E, NHERF2, ARHGEF15, PPM1M, MFNG, CD84, CCDC9, LYL1, NLRC3, WDFY4, AKAP13, CORO1A, RCSD1, THEMIS2, RASA3, SP140, PTK2B, LGALS9, NLRC5,
CFP, CLEC7A, FCGR3A, SCARF1, P2RY8, TRANK1, NCF1, PIK3CD, PTPRE, CNTRL, GIMAP5, MYD88, CSK, ITPKB, LAPTM5, STK10, IGSF6, C5AR1, IRAK3, HCK, NAPSB, PILRA, ROCK1, EHBP1L1, DPEP2,
YY1AP1, CPNE5, DEF6, BCL11B, TRIM38, JAML, ARHGEF6, GAS7, CTB-133G6.1, LST1, DOCK2, CD2, CTD-2207O23.3, CD3E, ARHGAP30, CLEC2D, MS4A7, MEF2C, LCP2, MAST3, SLAMF6, LYN, ARHGAP31, CARD6, CYBB,
MEFV, SNX20, CD37, ARHGAP15, SASH3, ZFP91-CNTF, DISC1, TYROBP, LILRB2, CSF3R, ZEB1, GVINP1, TNIP2, DGKD, FCN1, NHSL2, FAM78A, CCDC69, ZC3H13, ZEB2, GIMAP2, FCHO1, GAB3, SYNPO, C1orf162,
MPEG1, GIMAP1, STARD8, TBC1D10C, DOCK8, ABHD17A, KIF21B, IRAG2, UBASH3A, FYB1, PRKCD, ARRB2, TRAC, ENTPD1, TRAF3IP3, MOB3C, TRIM22, LAIR1, ZNF831, GIMAP6, PPP1R16B, PTPN22, MEOX2, GIMAP8, ARHGAP25,
SIPA1, GBP1, PTPRCAP, NCF1B, AOAH, CARD8, PALMD, CCDC66, GIPC3, NFIA, LCK, APOBR, SLAMF1, APBB1IP, RASGRP4, TFEC, CTSS, HLA-DMB, GBP4, NBPF10, TRAF1, HCLS1, TAGAP, NOS3, HLA-DMA,
PPP1R9B, TIPE2, PHF11, CCL14, IRF8, IL7R, FNBP1, WIPF1, ATXN7L1, FKBP15, TASL, ZYX, LAT, MARCO, FMO2, RBM38, LRRFIP1, CWF19L2, MLKL, ZBP1, TPO, CMAHP, MX2, ZNF236, CR1,
ERG, STK17B, RASSF2, SKAP1, PLEK, GIT2, PRR5L, DGKZ, UBA7, PRKCB, FAM53B, FLI1, RNF168, RASIP1, GNA14, HVCN1, STX11, C1orf115, ANKRD44, EVI2B, ITGB2, SLFN5, STK4, CD4, CST7,
NKG7, FLACC1, ITGAX, CD79B, AIF1, IPCEF1, LILRA1, ABTB1, SEPTIN4, GZMA, CYTIP, SP2, CNTLN, RNF166, DOK2, FILIP1, VWF, SP110, BCL6B, GBP2, PIK3CG, MT-ND1, MBD2, VAV1, ARAP2
